positive regulation of apoptotic process involved in mammary gland involution
Mus musculus, Gene Ontology annotations

Any process that activates or increases the frequency, rate or extent of cell death by apoptotic process of mammary epithelial cells during mammary gland involution.

Identifier: GO:0060058
Parent terms: is a positive regulation of apoptotic process involved in morphogenesis
Regulates: positively regulates apoptotic process involved in mammary gland involution
Aspect: biological process
Evidence codes: IMP mutant phenotype; ISO sequence orthology

Genes annotated directly (5):
- Bax (BCL2-associated X protein): acts upstream of or within, IMP (positively regulates apoptotic process involved in mammary gland involution) PMID:10363969
- Vdr (vitamin D (1,25-dihydroxyvitamin D3) receptor): acts upstream of or within, IMP (positively regulates apoptotic process involved in mammary gland involution) PMID:15178742
- Pml (promyelocytic leukemia): involved in, ISO
- Cdkn2a (cyclin dependent kinase inhibitor 2A): acts upstream of or within, IMP (positively regulates apoptotic process involved in mammary gland involution) PMID:15105443
- B4galt1 (UDP-Gal:betaGlcNAc beta 1,4- galactosyltransferase, polypeptide 1): acts upstream of or within, IMP (positively regulates apoptotic process involved in mammary gland involution) PMID:15282149
